# hyperosmotic stress resistance: decreased (lithium chloride)

Organism: Saccharomyces cerevisiae S288C
Source: Saccharomyces Genome Database phenotype annotations

Genes whose perturbation gives this phenotype (1):
- NUT1 (Nut1p): null, classical genetics PMID:19057509

Parent terms: is a hyperosmotic stress resistance: decreased
